Organism: Rattus norvegicus
Source: miEAA, GO Annotations indirect mature

microRNAs (9):
rno-miR-124-3p rno-miR-17-5p rno-miR-190a-5p rno-miR-30a-5p rno-miR-30c-1-3p rno-miR-30c-5p rno-miR-338-3p rno-miR-383-5p rno-miR-98-5p

microRNA set: receptor signaling pathway via JAK-STAT (GO:0007259)
